Organism: Rattus norvegicus
Source: Rat Genome Database disease ontology annotations
Evidence codes: ISO sequence orthology

Genes annotated directly (1):
- Ogdhl (oxoglutarate dehydrogenase L): ISO from ClinVar PMID:25741868

Disease: Yoon-Bellen neurodevelopmental syndrome
A syndrome characterized by onset in the first decade of highly variable neurodevelopmental phenotypes including global developmental delay, intellectual disability, seizures, hearing and visual problems, and ataxia that has material basis in homozygous or compound heterozygous mutation in the OGDHL gene on chromosome 10q11.23.
Identifier: DOID:0070468
Synonyms: YOBELN
Parent terms: is a autosomal recessive disease; is a intellectual disability; is a syndrome; is a Developmental Disease
